Relations of Homo sapiens PCDHA12 in curated interaction databases, through Pathway Commons

PCDHA12 interacts with ABCB6 (IntAct/BioGRID) [PMID 28514442]; ACAD10 (IntAct/BioGRID) [PMID 28514442, 33961781]; ADGRL1 (IntAct/BioGRID) [PMID 28514442, 33961781]; AGAP1 (IntAct/BioGRID) [PMID 28514442, 33961781]; ATP2A3 (IntAct/BioGRID) [PMID 28514442]; C2CD2L (IntAct/BioGRID) [PMID 28514442, 33961781]; CENPN (IntAct/BioGRID) [PMID 28514442, 33961781]; CNNM1 (IntAct/BioGRID) [PMID 28514442, 33961781]; CRK (IntAct) [PMID 17474147]; CYP2S1 (IntAct/BioGRID) [PMID 28514442]; DHFR2 (IntAct/BioGRID) [PMID 28514442, 33961781]; EIF2AK3 (IntAct/BioGRID) [PMID 28514442, 33961781]; EPHB4 (IntAct/BioGRID) [PMID 28514442]; EPHX4 (BioGRID) [PMID 33961781]; FAM162A (IntAct/BioGRID) [PMID 28514442]; FRMD5 (IntAct/BioGRID) [PMID 28514442, 33961781]; GPR50 (BioGRID) [PMID 33961781]; IL1RAP (IntAct/BioGRID) [PMID 28514442, 33961781]; INTS4 (IntAct/BioGRID) [PMID 28514442]; INTS5 (IntAct/BioGRID) [PMID 28514442]; KLRG2 (IntAct/BioGRID) [PMID 28514442, 33961781]; LONP2 (IntAct/BioGRID) [PMID 28514442, 33961781]; LTBP1 (IntAct/BioGRID) [PMID 28514442]; MAP3K6 (BioGRID) [PMID 33961781]; MLYCD (IntAct/BioGRID) [PMID 28514442].
PCDHA12 interacts with MXRA7 (IntAct/BioGRID) [PMID 28514442]; NEK4 (IntAct/BioGRID) [PMID 28514442, 33961781]; ODR4 (BioGRID) [PMID 33961781]; ONECUT1 (BIND) [PMID 14988562]; PAM16 (IntAct/BioGRID) [PMID 28514442, 33961781]; PCDHA10 (IntAct/BioGRID) [PMID 28514442, 33961781]; PCDHA11 (IntAct/BioGRID) [PMID 28514442, 33961781]; PCDHA4 (IntAct/BioGRID) [PMID 28514442, 33961781]; PCDHA7 (BioGRID) [PMID 33961781]; PCDHA8 (BioGRID) [PMID 33961781]; PCDHGA10 (BioGRID) [PMID 33961781]; PPOX (IntAct/BioGRID) [PMID 28514442]; RAB6B (BioGRID) [PMID 33961781]; RPL23 (IntAct/BioGRID) [PMID 28514442, 33961781]; SGCB (BioGRID) [PMID 33961781]; SLC25A15 (BioGRID) [PMID 33961781]; SLC25A29 (BioGRID) [PMID 33961781]; TCEAL2 (IntAct/BioGRID) [PMID 28514442, 33961781]; TMEM192 (IntAct/BioGRID) [PMID 28514442, 33961781]; UFSP2 (BioGRID) [PMID 33961781]; ZNF518A (IntAct/BioGRID) [PMID 28514442, 33961781].